# familial lipase maturation factor 1 deficiency

Organism: Homo sapiens
Source: Rat Genome Database disease ontology annotations
Evidence codes: EXP inferred from experiment; IAGP association of genotype and phenotype

A familial chylomicronemia syndrome characterized by hypertriglyceridemia, chylomicronemia, and decreased lipase activity that has material basis in homozygous mutation in the LMF1 gene on chromosome 16p13.3.

Genes annotated directly (2):
- LMF1 (lipase maturation factor 1): EXP from CTD; IAGP from ClinVar; IAGP from OMIM; 4 more
- LPL (lipoprotein lipase): IAGP from ClinVar PMID:25741868

Identifier: DOID:0111422
Synonyms: combined lipase deficiency; familial LMF1 deficiency; lipoprotein lipase deficiency with hepatic triglyceride lipase deficiency; LMF1-related condition; LMF1-RELATED DISORDERS; Lpl And Hl Deficiency
Parent terms: is a autosomal recessive disease; is a familial chylomicronemia syndrome
